RPL10 (Homo sapiens): relations recorded in curated interaction databases (part 1 of 2)

RPL10 interacts with AAMP (IntAct/BioGRID) [PMID 26186194, 26496610, 28514442, 33961781, 35271311]; AAR2 (BioGRID) [PMID 28515276]; AATF (IntAct/BioGRID) [PMID 26496610, 33961781]; ABCF2 (IntAct/BioGRID) [PMID 26496610]; ACE2 (BioGRID) [PMID 36057605]; ACTC1 (BioGRID) [PMID 30890647]; AFG2B (IntAct/BioGRID) [PMID 26496610]; AGO1 (IntAct) [PMID 17932509]; AGR2 (BioGRID) [PMID 30575818]; ALYREF (IntAct/BioGRID) [PMID 26496610]; ANKRD17 (IntAct/BioGRID) [PMID 26496610]; ANKRD28 (BioGRID) [PMID 33961781]; ANKRD55 (BioGRID) [PMID 31620119]; ANLN (BioGRID) [PMID 31586073]; AP4S1 (IntAct/BioGRID) [PMID 26496610]; APOBEC3C (IntAct/BioGRID) [PMID 26496610]; ARAF (BioGRID) [PMID 29777862]; ARF6 (BioGRID) [PMID 34079125]; ARIH2 (BioGRID) [PMID 31253590]; ARL10 (BioGRID) [PMID 35844135]; ASXL2 (BioGRID) [PMID 26496610]; ATF2 (BIND) [PMID 15546613]; ATG13 (BioGRID) [PMID 35271311]; ATG4B (BioGRID) [PMID 35271311]; ATP1B3 (BioGRID) [PMID 26344197].
RPL10 interacts with ATXN1 (IntAct) [PMID 32814053]; ATXN2 (IntAct/BioGRID) [PMID 26496610]; AURKB (BioGRID) [PMID 23443559, 31586073]; AVEN (IntAct/BioGRID) [PMID 26496610]; B2M (IntAct) [PMID 28169297]; BAG1 (BioGRID) [PMID 34428256]; BAG2 (IntAct) [PMID 18457437]; BANF1 (IntAct/BioGRID) [PMID 26496610]; BAP1 (BioGRID) [PMID 35446349]; BAZ1B (IntAct/BioGRID) [PMID 26496610]; BCCIP (IntAct/BioGRID) [PMID 26496610]; BIRC3 (BioGRID) [PMID 30948266]; BMI1 (BioGRID) [PMID 34316702]; BMP4 (BioGRID) [PMID 27684187]; BRCA1 (BioGRID) [PMID 26831064]; BRD1 (IntAct/BioGRID) [PMID 26496610]; BRIX1 (IntAct/BioGRID) [PMID 26496610]; BTF3 (IntAct/BioGRID) [PMID 26496610, 33644029]; BTRC (BioGRID) [PMID 36199071]; C11orf52 (BioGRID) [PMID 34079125]; C1QBP (BioGRID) [PMID 33961781]; C7orf50 (BioGRID) [PMID 33961781]; CALCOCO2 (BioGRID) [PMID 33545068]; CALM1 (BioGRID) [PMID 35271311]; CALM2 (BioGRID) [PMID 35271311].
RPL10 interacts with CALM3 (BioGRID) [PMID 35271311]; CAND1 (IntAct/BioGRID) [PMID 21145461]; CAPRIN1 (BioGRID) [PMID 35271311]; CAPZB (BioGRID) [PMID 35271311]; CBX1 (IntAct/BioGRID) [PMID 26496610]; CBX6 (IntAct/BioGRID) [PMID 27705803]; CBX8 (IntAct/BioGRID) [PMID 26496610]; CCDC124 (IntAct/BioGRID) [PMID 26496610]; CCDC137 (BioGRID) [PMID 33961781]; CCNF (BioGRID) [PMID 33729478, 36114006]; CDK7 (BioGRID) [PMID 36042349]; CENPU (IntAct/BioGRID) [PMID 26496610]; CENPV (IntAct/BioGRID) [PMID 26496610]; CEP250 (BioGRID) [PMID 23443559]; CFTR (IntAct/BioGRID) [PMID 26618866, 29924966]; CHAF1B (IntAct/BioGRID) [PMID 26496610]; CHD1 (IntAct/BioGRID) [PMID 26496610]; CHD3 (IntAct/BioGRID) [PMID 26496610, 28977666]; CHD4 (BioGRID) [PMID 28977666]; CHMP4C (BioGRID) [PMID 31586073]; CIT (BioGRID) [PMID 31586073]; CMSS1 (IntAct/BioGRID) [PMID 26496610]; CMTR1 (BioGRID) [PMID 30320910]; CNOT10 (IntAct/BioGRID) [PMID 26496610]; CNTROB (IntAct/BioGRID) [PMID 26496610].
RPL10 interacts with COPS5 (IntAct/BioGRID) [PMID 21145461]; COX4I1 (IntAct) [PMID 27184079]; CRY1 (BioGRID) [PMID 25756610]; CRY2 (BioGRID) [PMID 25756610]; CRYBG1 (BioGRID) [PMID 33961781]; CSNK2A1 (BioGRID) [PMID 35271311]; CTBP1 (IntAct) [PMID 31041561]; CTCF (BIND/BioGRID) [PMID 15669143, 30459231, 33961781, 35271311]; CTDSPL2 (IntAct/BioGRID) [PMID 26496610]; CTNNB1 (BioGRID) [PMID 27684187]; CUL3 (IntAct/BioGRID) [PMID 21145461, 35563538]; CUL4A (BioGRID) [PMID 32235678]; CUL7 (BioGRID) [PMID 24711643]; CXCR6 (BioGRID) [PMID 26496610]; CYLD (BioGRID) [PMID 27591049]; DAP3 (BioGRID) [PMID 33961781]; DCAF1 (BioGRID) [PMID 33961781]; DDA1 (BioGRID) [PMID 33961781]; DDRGK1 (BioGRID) [PMID 32807901]; DDX1 (IntAct/BioGRID) [PMID 26496610]; DDX10 (BioGRID) [PMID 33961781]; DDX18 (IntAct/BioGRID) [PMID 26496610]; DDX21 (IntAct/BioGRID) [PMID 26496610]; DDX24 (IntAct/BioGRID) [PMID 26496610, 33961781]; DDX27 (IntAct/BioGRID) [PMID 26496610, 33961781].
RPL10 interacts with DDX28 (BioGRID) [PMID 33961781]; DDX31 (BioGRID) [PMID 33961781]; DDX47 (IntAct/BioGRID) [PMID 26496610]; DDX5 (IntAct/BioGRID) [PMID 26496610]; DDX50 (IntAct/BioGRID) [PMID 26496610, 33961781]; DDX54 (IntAct/BioGRID) [PMID 26496610]; DDX55 (IntAct/BioGRID) [PMID 26496610]; DDX56 (BioGRID) [PMID 33961781]; DDX6 (BioGRID) [PMID 35271311]; DECR1 (IntAct/BioGRID) [PMID 26496610]; DEK (IntAct/BioGRID) [PMID 26496610]; DENR (BioGRID) [PMID 22863883]; DHX29 (IntAct/BioGRID) [PMID 26496610]; DHX30 (IntAct/BioGRID) [PMID 26496610]; DHX33 (IntAct/BioGRID) [PMID 26496610]; DHX57 (IntAct/BioGRID) [PMID 26496610]; DHX9 (IntAct/BioGRID) [PMID 26496610]; DICER1 (BioGRID) [PMID 33961781]; DIMT1 (IntAct/BioGRID) [PMID 26496610]; DKC1 (BioGRID) [PMID 33961781]; DNAJC2 (BioGRID) [PMID 35271311]; DNAJC21 (IntAct/BioGRID) [PMID 26496610]; DRG1 (IntAct/BioGRID) [PMID 26496610, 35271311]; DUX4 (IntAct/BioGRID) [PMID 26816005]; E2F1 (BIND) [PMID 11799066, 11799067].
RPL10 interacts with E2F2 (BIND) [PMID 11799066]; E2F3 (BIND) [PMID 11799066]; E2F4 (BIND) [PMID 11799066, 11799067, 15525513, 15782160]; EBNA1BP2 (IntAct/BioGRID) [PMID 26496610]; ECT2 (BioGRID) [PMID 31586073]; EFTUD2 (BioGRID) [PMID 28515276]; EGLN3 (BioGRID) [PMID 26972000]; EIF1AX (IntAct/BioGRID) [PMID 26496610]; EIF2AK2 (IntAct/BioGRID) [PMID 26496610]; EIF2B1 (IntAct/BioGRID) [PMID 26496610]; EIF2B2 (IntAct/BioGRID) [PMID 26496610]; EIF2B4 (IntAct/BioGRID) [PMID 26496610]; EIF2S3 (BioGRID) [PMID 35271311]; EIF3A (IntAct/BioGRID) [PMID 26496610]; EIF3C (IntAct/BioGRID) [PMID 26496610]; EIF3E (IntAct/BioGRID) [PMID 26496610]; EIF3F (BioGRID) [PMID 26496610]; EIF3G (IntAct/BioGRID) [PMID 26496610]; EIF3I (IntAct/BioGRID) [PMID 26496610]; EIF3L (IntAct/BioGRID) [PMID 26496610]; EIF4A3 (IntAct/BioGRID) [PMID 23084401]; EIF5 (BioGRID) [PMID 35271311]; EMC4 (BioGRID) [PMID 35271311]; EMC9 (BioGRID) [PMID 35271311]; EMG1 (IntAct/BioGRID) [PMID 26496610].
RPL10 interacts with ENY2 (BioGRID) [PMID 35271311]; EPM2A (IntAct/BioGRID) [PMID 26496610]; ERAL1 (BioGRID) [PMID 33961781]; ERCC6 (IntAct/BioGRID) [PMID 26496610, 31722399]; ESR1 (IntAct/BioGRID) [PMID 21182205, 23403292, 31527615]; ESR2 (BioGRID) [PMID 29509190]; EZH2 (BioGRID) [PMID 36517590]; FAM111A (BioGRID) [PMID 33961781]; FAS (BioGRID) [PMID 34917906]; FBL (IntAct/BioGRID) [PMID 26496610]; FBLN5 (BioGRID) [PMID 33961781]; FBN2 (BioGRID) [PMID 33961781]; FBXO7 (BioGRID) [PMID 27503909]; FBXW7 (BioGRID) [PMID 33658012]; FLCN (BioGRID) [PMID 27353360]; FMR1 (IntAct/BioGRID) [PMID 26496610]; FN1 (BioGRID) [PMID 19738201]; FNTB (BioGRID) [PMID 33961781]; FOCAD (IntAct/BioGRID) [PMID 26496610]; FOLR1 (BioGRID) [PMID 34185411]; FOXA1 (BioGRID) [PMID 27926873]; FOXRED2 (IntAct/BioGRID) [PMID 22119785]; FRAS1 (BioGRID) [PMID 33961781]; FTL (BioGRID) [PMID 33961781]; FTSJ3 (IntAct/BioGRID) [PMID 26496610, 33961781].
RPL10 interacts with FUS (IntAct) [PMID 27460707]; FYN (BioGRID) [PMID 12138090]; FZR1 (BioGRID) [PMID 33306668]; G3BP1 (IntAct/BioGRID) [PMID 26496610, 35271311]; G3BP2 (IntAct/BioGRID) [PMID 26496610, 35271311]; GABARAP (IntAct) [PMID 20562859]; GABARAPL2 (IntAct) [PMID 20562859]; GADD45GIP1 (BioGRID) [PMID 33961781]; GAPDH (IntAct) [PMID 27184079]; GATA4 (BioGRID) [PMID 35182466]; GGPS1 (BioGRID) [PMID 33961781]; GNB2 (BioGRID) [PMID 37689310]; GNL2 (IntAct/BioGRID) [PMID 26496610]; GNL3 (IntAct/BioGRID) [PMID 26496610]; GNL3L (IntAct/BioGRID) [PMID 26496610]; GPATCH4 (BioGRID) [PMID 33961781]; GPX1 (IntAct) [PMID 27184079]; GRB2 (IntAct) [PMID 12577067]; GRB7 (IntAct/BioGRID) [PMID 31980649]; GRWD1 (BioGRID) [PMID 29991511]; GSK3A (BioGRID) [PMID 27684187]; GSPT1 (BioGRID) [PMID 35271311]; GTF2B (IntAct/BioGRID) [PMID 26496610]; GTF3C2 (IntAct/BioGRID) [PMID 26496610, 33961781]; GTPBP10 (IntAct/BioGRID) [PMID 26496610].
RPL10 interacts with GTPBP2 (IntAct/BioGRID) [PMID 26496610]; GTPBP4 (IntAct/BioGRID) [PMID 26496610, 33961781]; H1-10 (IntAct/BioGRID) [PMID 26496610]; H1-5 (IntAct/BioGRID) [PMID 26496610]; H3-3A (BIND) [PMID 15669143]; H3-3B (BIND) [PMID 15669143]; H3-5 (BioGRID) [PMID 26496610]; H3C1 (IntAct) [PMID 26496610]; H3C10 (IntAct) [PMID 26496610]; H3C11 (IntAct) [PMID 26496610]; H3C12 (IntAct) [PMID 26496610]; H3C2 (IntAct) [PMID 26496610]; H3C3 (IntAct) [PMID 26496610]; H3C4 (IntAct) [PMID 26496610]; H3C6 (IntAct) [PMID 26496610]; H3C7 (IntAct) [PMID 26496610]; H3C8 (IntAct) [PMID 26496610]; H4C1 (BioGRID) [PMID 30804502]; H4C11 (BioGRID) [PMID 30804502]; H4C12 (BioGRID) [PMID 30804502]; H4C13 (BioGRID) [PMID 30804502]; H4C14 (BioGRID) [PMID 30804502]; H4C15 (BioGRID) [PMID 30804502]; H4C16 (BioGRID) [PMID 30804502]; H4C2 (BioGRID) [PMID 30804502].
RPL10 interacts with H4C3 (BioGRID) [PMID 30804502]; H4C4 (BioGRID) [PMID 30804502]; H4C5 (BioGRID) [PMID 30804502]; H4C6 (BioGRID) [PMID 30804502]; H4C8 (BioGRID) [PMID 30804502]; H4C9 (BioGRID) [PMID 30804502]; HCK (BioGRID) [PMID 12138090]; HDAC2 (IntAct/BioGRID) [PMID 26496610]; HDAC6 (BioGRID) [PMID 35676659]; HDGF (BioGRID) [PMID 21907836]; HERC1 (BioGRID) [PMID 33961781]; HERC5 (IntAct/BioGRID) [PMID 26496610]; HEXIM1 (BioGRID) [PMID 29845934]; HMGB1 (IntAct/BioGRID) [PMID 29721183]; HMGB2 (BioGRID) [PMID 35271311]; HNF4A (BIND) [PMID 14988562]; HNRNPM (BioGRID) [PMID 22939629]; HNRNPU (IntAct/BioGRID) [PMID 26496610]; HP1BP3 (IntAct/BioGRID) [PMID 26496610]; HSPA1A (BioGRID) [PMID 32687490]; HSPA1B (BioGRID) [PMID 32687490]; HSPA5 (BioGRID) [PMID 36042349]; HSPA7 (BioGRID) [PMID 32687490]; IBTK (IntAct/BioGRID) [PMID 26496610]; IFI16 (IntAct/BioGRID) [PMID 26496610].
RPL10 interacts with IFI30 (BioGRID) [PMID 33961781]; ILF2 (BioGRID) [PMID 22939629]; ILF3 (BioGRID) [PMID 22751105]; IMP4 (IntAct/BioGRID) [PMID 26496610]; IMPDH2 (BioGRID) [PMID 34079125]; INAVA (IntAct/BioGRID) [PMID 29420262]; INPP5K (BioGRID) [PMID 33961781]; ITFG1 (BioGRID) [PMID 25437307]; ITGA4 (BioGRID) [PMID 22623428]; JADE3 (IntAct/BioGRID) [PMID 26496610]; JUN (BIND/IntAct) [PMID 15546613, 25609649]; KAT6A (IntAct/BioGRID) [PMID 26496610]; KBTBD6 (BioGRID) [PMID 33961781]; KBTBD7 (BioGRID) [PMID 33961781]; KIAA0232 (BioGRID) [PMID 33961781]; KIF14 (BioGRID) [PMID 31586073]; KIF20A (BioGRID) [PMID 31586073]; KIF22 (IntAct/BioGRID) [PMID 26496610]; KIF23 (BioGRID) [PMID 31586073]; KLF12 (IntAct) [PMID 35140242]; KLF16 (BioGRID) [PMID 35140242]; KNOP1 (BioGRID) [PMID 33961781]; KRAS (BioGRID) [PMID 27684187]; KRI1 (BioGRID) [PMID 33961781]; KRR1 (BioGRID) [PMID 33961781].
RPL10 interacts with LARP1 (IntAct/BioGRID) [PMID 26496610, 33961781]; LARP4 (IntAct/BioGRID) [PMID 26496610]; LARP4B (IntAct/BioGRID) [PMID 26496610]; LARP7 (BioGRID) [PMID 29845934]; LAS1L (IntAct/BioGRID) [PMID 26496610]; LBR (BioGRID) [PMID 33961781]; LEMD2 (IntAct/BioGRID) [PMID 26496610]; LIN28A (IntAct) [PMID 34816099]; LRP1B (BioGRID) [PMID 33961781]; LRP4 (BioGRID) [PMID 33961781]; LRRC59 (BioGRID) [PMID 32788342]; LRRK2 (IntAct) [PMID 31046837]; LSG1 (IntAct/BioGRID) [PMID 26496610]; LTBP2 (BioGRID) [PMID 33961781]; LTBP4 (BioGRID) [PMID 33961781]; LTV1 (BioGRID) [PMID 33961781]; LUC7L (BioGRID) [PMID 33961781]; LYAR (IntAct/BioGRID) [PMID 26496610]; LYN (BioGRID) [PMID 12138090]; MAGEB2 (BioGRID) [PMID 33961781]; MAGOH (IntAct/BioGRID) [PMID 23084401]; MALSU1 (BioGRID) [PMID 33961781]; MAP1B (BioGRID) [PMID 35777956]; MAP2K1 (BioGRID) [PMID 27684187]; MAP3K1 (IntAct) [PMID 14743216].
RPL10 interacts with MAP3K14 (IntAct/BioGRID) [PMID 14743216, 31980649]; MAP3K20 (IntAct/BioGRID) [PMID 26496610]; MAPK6 (IntAct/BioGRID) [PMID 21900206]; MAPT (IntAct) [PMID 26269332]; MATN2 (BioGRID) [PMID 27684187]; MATR3 (BioGRID) [PMID 29511296]; MCAT (BioGRID) [PMID 33961781]; MCM2 (BioGRID) [PMID 25963833]; MDM2 (BioGRID) [PMID 33961781]; MEAF6 (IntAct/BioGRID) [PMID 26496610]; MEN1 (BioGRID) [PMID 35850772]; MEPCE (IntAct/BioGRID) [PMID 26496610, 29845934]; METAP2 (BioGRID) [PMID 35271311]; METTL14 (IntAct/BioGRID) [PMID 29507755]; METTL17 (BioGRID) [PMID 33961781]; MICALL2 (BioGRID) [PMID 36307841]; MINDY4 (BioGRID) [PMID 29795372]; MKI67 (IntAct/BioGRID) [PMID 26496610, 26949251]; MKRN1 (BioGRID) [PMID 31640799]; MLLT6 (IntAct/BioGRID) [PMID 26496610]; MORF4L1 (IntAct/BioGRID) [PMID 26496610]; MOSPD2 (IntAct) [PMID 29858488]; MOV10 (BioGRID) [PMID 22939629]; MPG (IntAct/BioGRID) [PMID 26496610]; MRM3 (IntAct/BioGRID) [PMID 26496610].
RPL10 interacts with MRPL1 (BioGRID) [PMID 33961781]; MRPL10 (BioGRID) [PMID 33961781]; MRPL11 (BioGRID) [PMID 33961781]; MRPL13 (BioGRID) [PMID 33961781]; MRPL15 (BioGRID) [PMID 33961781]; MRPL16 (BioGRID) [PMID 33961781]; MRPL17 (BioGRID) [PMID 33961781]; MRPL18 (BioGRID) [PMID 33961781]; MRPL2 (BioGRID) [PMID 33961781]; MRPL20 (BioGRID) [PMID 33961781]; MRPL23 (BioGRID) [PMID 33961781]; MRPL24 (BioGRID) [PMID 33961781]; MRPL27 (BioGRID) [PMID 33961781]; MRPL28 (BioGRID) [PMID 33961781]; MRPL3 (BioGRID) [PMID 33961781]; MRPL30 (BioGRID) [PMID 33961781]; MRPL35 (BioGRID) [PMID 33961781]; MRPL37 (BioGRID) [PMID 33961781]; MRPL38 (IntAct/BioGRID) [PMID 26496610, 33961781]; MRPL39 (BioGRID) [PMID 33961781]; MRPL40 (BioGRID) [PMID 33961781]; MRPL41 (BioGRID) [PMID 33961781]; MRPL43 (BioGRID) [PMID 33961781]; MRPL44 (BioGRID) [PMID 33961781]; MRPL46 (IntAct/BioGRID) [PMID 26496610, 33961781].
RPL10 interacts with MRPL47 (BioGRID) [PMID 33961781]; MRPL48 (IntAct/BioGRID) [PMID 26496610, 33961781]; MRPL52 (BioGRID) [PMID 33961781]; MRPL55 (BioGRID) [PMID 33961781]; MRPL57 (BioGRID) [PMID 33961781]; MRPL58 (BioGRID) [PMID 33961781]; MRPL9 (BioGRID) [PMID 33961781]; MRPS10 (BioGRID) [PMID 33961781]; MRPS11 (BioGRID) [PMID 33961781]; MRPS12 (BioGRID) [PMID 33961781]; MRPS14 (BioGRID) [PMID 33961781]; MRPS15 (BioGRID) [PMID 33961781]; MRPS16 (BioGRID) [PMID 33961781]; MRPS18A (BioGRID) [PMID 33961781]; MRPS18B (BioGRID) [PMID 33961781]; MRPS18C (BioGRID) [PMID 33961781]; MRPS2 (BioGRID) [PMID 33961781]; MRPS21 (BioGRID) [PMID 33961781]; MRPS24 (BioGRID) [PMID 33961781]; MRPS25 (BioGRID) [PMID 33961781]; MRPS26 (BioGRID) [PMID 33961781]; MRPS27 (IntAct/BioGRID) [PMID 26496610, 33961781]; MRPS30 (BioGRID) [PMID 33961781]; MRPS31 (BioGRID) [PMID 33961781]; MRPS33 (BioGRID) [PMID 33961781].
RPL10 interacts with MRPS34 (BioGRID) [PMID 33961781]; MRPS35 (BioGRID) [PMID 33961781]; MRPS5 (BioGRID) [PMID 33961781]; MRPS6 (BioGRID) [PMID 33961781]; MRPS7 (BioGRID) [PMID 33961781]; MRPS9 (BioGRID) [PMID 33961781]; MRTO4 (IntAct/BioGRID) [PMID 26496610]; MTF1 (BioGRID) [PMID 28416769]; MTMR2 (BioGRID) [PMID 28675297]; MTPAP (IntAct/BioGRID) [PMID 26496610]; MUS81 (IntAct/BioGRID) [PMID 26496610]; MYBBP1A (IntAct/BioGRID) [PMID 26496610, 33961781]; MYC (BIND/BioGRID) [PMID 12808131, 35013218, 36424410]; MYCN (BioGRID) [PMID 35013218]; MYO1G (IntAct/BioGRID) [PMID 26496610]; NAA40 (BioGRID) [PMID 33916271]; NACA (IntAct/BioGRID) [PMID 26496610]; NAF1 (IntAct/BioGRID) [PMID 26496610]; NAT10 (IntAct/BioGRID) [PMID 26496610, 33961781]; NCAPD3 (IntAct) [PMID 29028794]; NCAPH (BioGRID) [PMID 35271311]; NCBP2 (IntAct/BioGRID) [PMID 26496610, 32960270]; NDN (BioGRID) [PMID 32529326]; NEK4 (IntAct/BioGRID) [PMID 25798074]; NEMF (IntAct/BioGRID) [PMID 26496610].
RPL10 interacts with NES (IntAct/BioGRID) [PMID 26496610]; NEUROG3 (BioGRID) [PMID 33961781]; NF2 (BioGRID) [PMID 26549023]; NGB (BioGRID) [PMID 31405213]; NIFK (BioGRID) [PMID 33961781]; NIP7 (IntAct/BioGRID) [PMID 26496610, 33961781]; NIPBL (IntAct/BioGRID) [PMID 26496610]; NLRP7 (BioGRID) [PMID 33838681]; NOA1 (BioGRID) [PMID 33961781]; NOB1 (IntAct/BioGRID) [PMID 26496610]; NOC3L (BioGRID) [PMID 33961781]; NOL6 (IntAct/BioGRID) [PMID 26496610]; NOL7 (IntAct/BioGRID) [PMID 26496610]; NOP10 (IntAct/BioGRID) [PMID 26496610]; NOP16 (BioGRID) [PMID 33961781]; NOP2 (IntAct/BioGRID) [PMID 26496610]; NOP53 (IntAct/BioGRID) [PMID 26496610]; NOP56 (BioGRID) [PMID 12777385]; NOP58 (IntAct/BioGRID) [PMID 26496610]; NOTCH2 (BioGRID) [PMID 33961781]; NPM1 (IntAct/BioGRID) [PMID 23402259, 26496610]; NPM3 (IntAct/BioGRID) [PMID 26496610]; NR2C2 (BioGRID) [PMID 30463901]; NRDC (BioGRID) [PMID 33961781]; NSUN2 (IntAct/BioGRID) [PMID 26496610].
RPL10 interacts with NTHL1 (IntAct/BioGRID) [PMID 26496610]; NTRK1 (BioGRID) [PMID 25921289]; NUDCD1 (IntAct) [PMID 29021621]; NUFIP2 (IntAct/BioGRID) [PMID 26496610]; NVL (IntAct/BioGRID) [PMID 26496610]; NXF1 (IntAct/BioGRID) [PMID 26496610]; OGT (BioGRID) [PMID 32994395]; OIT3 (BioGRID) [PMID 33961781]; PA2G4 (IntAct/BioGRID) [PMID 26496610]; PABPC1 (IntAct/BioGRID) [PMID 26496610]; PACSIN3 (IntAct/BioGRID) [PMID 26496610]; PAGE4 (BioGRID) [PMID 32698014]; PAK1IP1 (IntAct/BioGRID) [PMID 26496610, 33961781]; PAK4 (IntAct) [PMID 29100370]; PAN2 (BioGRID) [PMID 23398456]; PARP1 (IntAct/BioGRID) [PMID 26496610]; PCBP1 (BioGRID) [PMID 27684187]; PCDH7 (BioGRID) [PMID 36762613]; PDAP1 (IntAct/BioGRID) [PMID 26496610]; PDCD7 (IntAct/BioGRID) [PMID 26496610]; PDRG1 (BioGRID) [PMID 33961781]; PDZD8 (BioGRID) [PMID 35271311]; PELP1 (IntAct/BioGRID) [PMID 26496610, 33961781]; PFDN1 (BioGRID) [PMID 33961781]; PFDN5 (BioGRID) [PMID 33961781].
RPL10 interacts with PFDN6 (BioGRID) [PMID 33961781]; PHAX (IntAct/BioGRID) [PMID 26496610]; PHB1 (BioGRID) [PMID 27025967]; PHF6 (IntAct/BioGRID) [PMID 26496610]; PHIP (IntAct/BioGRID) [PMID 26496610]; PIH1D1 (BioGRID) [PMID 28515276]; PINK1 (BioGRID) [PMID 31300519]; PIP5K1A (IntAct/BioGRID) [PMID 26496610]; PNO1 (IntAct/BioGRID) [PMID 26496610]; POLR2A (BIND) [PMID 15899964]; POLRMT (IntAct/BioGRID) [PMID 26496610]; POP1 (IntAct/BioGRID) [PMID 26496610, 33961781]; POP4 (IntAct/BioGRID) [PMID 26496610]; PPAN (BioGRID) [PMID 33961781]; PPIE (BioGRID) [PMID 27684187]; PPP1CC (IntAct/BioGRID) [PMID 26496610]; PPP6C (BioGRID) [PMID 27684187]; PPP6R3 (BioGRID) [PMID 33961781]; PRAME (BioGRID) [PMID 22912744]; PRC1 (BioGRID) [PMID 31586073]; PRKCA (HPRD) [PMID 9016777]; PRKN (BioGRID) [PMID 32929329, 35256949, 35509820]; PRKRA (BioGRID) [PMID 33961781]; PRMT7 (BioGRID) [PMID 33961781]; PRNP (BioGRID) [PMID 36543142].
RPL10 interacts with PRPF31 (BioGRID) [PMID 26496610]; PRPF8 (BioGRID) [PMID 28515276]; PRRC2C (IntAct/BioGRID) [PMID 26496610]; PSEN1 (DIP) [PMID 10508860]; PSIP1 (IntAct/BioGRID) [PMID 26496610]; PSPC1 (BioGRID) [PMID 35271311]; PTCD3 (BioGRID) [PMID 33961781]; PTEN (BioGRID) [PMID 31685992]; PTK2 (BioGRID) [PMID 34079125]; PTPN6 (IntAct/BioGRID) [PMID 28675297, 31980649]; PTPRU (BioGRID) [PMID 33961781]; PUM3 (BioGRID) [PMID 33961781]; PXN (BIND) [PMID 15163412]; PYHIN1 (BioGRID) [PMID 28077445]; QARS1 (BioGRID) [PMID 22863883]; RACK1 (IntAct/BioGRID) [PMID 26496610, 35271311]; RAD21 (BioGRID) [PMID 22145905]; RARA (BioGRID) [PMID 23402259, 26496610]; RB1CC1 (BioGRID) [PMID 34226595]; RBL1 (BIND) [PMID 11799066]; RBL2 (BIND) [PMID 11799066, 15525513]; RBM23 (BioGRID) [PMID 33961781]; RBM28 (IntAct/BioGRID) [PMID 26496610, 33961781]; RBM3 (IntAct/BioGRID) [PMID 26496610]; RBM34 (BioGRID) [PMID 33961781].